reelin receptor activity
Mus musculus, Gene Ontology annotations

Combining with the secreted glycoprotein reelin, and transmitting the signal from one side of the membrane to the other to initiate a change in cell activity.

Identifier: GO:0038025
Synonyms: reeler receptor activity
Parent terms: is a transmembrane signaling receptor activity
Aspect: molecular function
Evidence codes: IDA direct assay; IEA electronic annotation; IGI genetic interaction; IMP mutant phenotype

Genes annotated directly (2):
- Lrp8 (low density lipoprotein receptor-related protein 8, apolipoprotein e receptor): enables, IDA (part of reelin-mediated signaling pathway) PMID:10571241; IMP PMID:18778775; IMP (part of reelin-mediated signaling pathway; part of positive regulation of dendrite development; has input Reln) PMID:18778775; IEA
- Vldlr (very low density lipoprotein receptor): enables, IDA (part of reelin-mediated signaling pathway) PMID:10571241; IGI with Lrp8 (part of reelin-mediated signaling pathway; part of positive regulation of dendrite development; has input Reln) PMID:18778775; IMP PMID:18778775; IEA
